Organism: Homo sapiens
Source: Harmonizome dataset Pathway Commons Protein-Protein Interactions
Set type: interacting protein
Association: protein-protein associations from low-throughput or high-throughput protein-protein interaction data
Measurement: association by data aggregation

Genes (2):
- NSF (N-ethylmaleimide sensitive factor, vesicle fusing ATPase)
- UBC (ubiquitin C)

Gene list: SYT12
synaptotagmin XII. This gene is a member of the synaptotagmin gene family and encodes a protein similar to other family members that mediate calcium-dependent regulation of membrane trafficking in synaptic transmission. Studies of the orthologous gene in rat have shown that the encoded protein selectively modulates spontaneous synaptic-vesicle exocytosis and may also be involved in regulating calcium independent secretion in nonneuronal cells. Alternative splicing results in multiple transcript variants. The gene has previously been referred to as synaptotagmin XI but has been renamed synaptotagmin XII to be standard with mouse and rat official nomenclature.[provided by RefSeq, Apr 2010] (NCBI Entrez Gene Database, 91683)
Link: http://www.ncbi.nlm.nih.gov/gene/91683
